Disease: Ceroid lipofuscinosis, neuronal 1, infantile
Species: Homo sapiens
Database: DisGeNET, all sources
UMLS: C2931673
Class: Disease or Syndrome

Score 0.3 or more (10):
- PPT1 (palmitoyl-protein thioesterase 1)
- PARP1 (poly(ADP-ribose) polymerase 1)
- GFAP (glial fibrillary acidic protein)
- RPS6KB1 (ribosomal protein S6 kinase B1)
- SYP (synaptophysin)
- TFAM (transcription factor A, mitochondrial)
- PPARGC1A (PPARG coactivator 1 alpha)
- SIRT1 (sirtuin 1)
- FIS1 (fission, mitochondrial 1)
- MFN1 (mitofusin 1)

Score below 0.1, mostly text-mined (4):
- PPP5C (protein phosphatase 5 catalytic subunit)
- TAC1 (tachykinin precursor 1)
- CAPN3 (calpain 3)
- HRAS (HRas proto-oncogene, GTPase)
